GO term: fatty-acyl-CoA binding
Species: Mus musculus
Database: Gene Ontology annotations
Description: Binding to a fatty-acyl-CoA, any derivative of coenzyme A in which the sulfhydryl group is in thiolester linkage with a fatty acyl group.
Identifier: GO:0000062
Synonyms: fatty-acyl-coenzyme A binding
Parent terms: is a acyl-CoA binding; is a fatty acid derivative binding
Child terms with annotated genes: long-chain fatty acyl-CoA binding (6)
Aspect: molecular function
Evidence codes: IBA biological aspect of ancestor; IEA electronic annotation; ISO sequence orthology; ISS sequence or structural similarity

Genes annotated directly (14):
- Acbd3 (acyl-Coenzyme A binding domain containing 3): enables, IEA
- Dbil5 (diazepam binding inhibitor-like 5): enables, IEA; IBA
- Eci3 (enoyl-Coenzyme A delta isomerase 3): enables, IEA
- Soat2 (sterol O-acyltransferase 2): enables, IBA; IEA; ISO
- Dbi (diazepam binding inhibitor): enables, IEA; IBA; ISO
- Acbd6 (acyl-Coenzyme A binding domain containing 6): enables, IEA; ISS; IBA; ISO
- Acbd5 (acyl-Coenzyme A binding domain containing 5): enables, IEA; IBA
- Soat1 (sterol O-acyltransferase 1): enables, IBA; IEA; ISO
- Gcdh (glutaryl-Coenzyme A dehydrogenase): enables, IBA; ISO; IEA
- Acot7 (acyl-CoA thioesterase 7): enables, IEA; ISO
- Eci2 (enoyl-Coenzyme A delta isomerase 2): enables, IEA
- Acadvl (acyl-Coenzyme A dehydrogenase, very long chain): enables, IBA; ISO
- Acbd7 (acyl-Coenzyme A binding domain containing 7): enables, IEA; IBA
- Scp2 (sterol carrier protein 2, liver): enables, IEA; ISO

Genes annotated directly: enables, ISO (4):
Hadha, Hmgcl, Hnf4a, Pitpna

Further genes annotated to more specific terms (2):
Fabp1, Pnpla3
